epigenetic regulation of gene expression
Bos taurus, Gene Ontology annotations

A process that modulates the frequency, rate or extent of gene expression through chromatin remodeling either by modifying higher order chromatin fiber structure, nucleosomal histones, or cytosine methylation of DNA. Once established, this regulation may be maintained over many cell divisions. It can also be heritable in the absence of the instigating signal.

Identifier: GO:0040029
Synonyms: regulation of gene expression, epigenetic
Parent terms: is a chromatin remodeling; is a regulation of gene expression
Child terms with annotated genes: sex-chromosome dosage compensation (13); epigenetic programming of gene expression (9); negative regulation of gene expression, epigenetic (110); positive regulation of gene expression, epigenetic (43)
Aspect: biological process
Evidence codes: IBA biological aspect of ancestor; IEA electronic annotation; ISS sequence or structural similarity

Genes annotated directly (3):
- ZNF335 (zinc finger protein 335): involved in, IBA; IEA
- H1-8 (H1.8 linker histone): involved in, ISS
- RNF8 (ring finger protein 8): involved in, ISS

Genes annotated directly: involved in, IEA (18):
CGGBP1, GLMN, GPX1, KAT8, KDM1B, KDM5A, KMT2A, KMT2E, MACROH2A1, MECP2, MSL2, RNF2, SIRT2, SIRT7, TDG, TET1, TET2, TET3

Genes annotated directly: involved in, IBA (4):
HDAC3, HDAC4, KDM1A, METTL23

Further genes annotated to more specific terms (146):
- SIRT6 (sirtuin 6)
- H2AC20 (H2A clustered histone 20)
- PRMT3 (protein arginine methyltransferase 3)
- SPOCD1 (SPOC domain containing 1)
- SETDB1 (SET domain bifurcated histone lysine methyltransferase 1)
- TNP1 (transition protein 1)
- UHRF1 (ubiquitin like with PHD and ring finger domains 1)
- WDR5 (WD repeat domain 5)
- LOC532022 (E3 ubiquitin-protein ligase RLIM-like)
- H2AL3 (H2A.L variant histone 3)
- APOBEC1 (apolipoprotein B mRNA editing enzyme catalytic subunit 1)
- TDRD3 (tudor domain containing 3)
- EZH1 (enhancer of zeste 1 polycomb repressive complex 2 subunit)
- MEN1 (menin 1)
- PCGF3 (polycomb group ring finger 3)
- ATF2 (activating transcription factor 2)
- KMT5A (lysine methyltransferase 5A)
- SMYD5 (SMYD family member 5)
- TRIM37 (tripartite motif containing 37)
- BRD7 (bromodomain containing 7)
- PRMT7 (protein arginine methyltransferase 7)
- PHF19 (PHD finger protein 19)
- SMARCAD1 (SWI/SNF-related, matrix-associated actin-dependent regulator of chromatin, subfamily a, containing DEAD/H box 1)
- KMT2D (lysine methyltransferase 2D)
- LOC524236 (histone H2A type 1-B)
- PIWIL1 (piwi like RNA-mediated gene silencing 1)
- MBD2 (methyl-CpG binding domain protein 2)
- C18H19orf84 (chromosome 18 C19orf84 homolog)
- SPEN (spen family transcriptional repressor)
- DOT1L (DOT1 like histone lysine methyltransferase)
- CBX1 (chromobox 1)
- G2E3 (G2/M-phase specific E3 ubiquitin protein ligase)
- DPPA3 (developmental pluripotency associated 3)
- P0C0S9
- PIWIL2 (piwi like RNA-mediated gene silencing 2)
- TDRD5 (tudor domain containing 5)
- VPS72 (vacuolar protein sorting 72 homolog)
- TFAP2C (transcription factor AP-2 gamma)
- NOC2L (NOC2 like nucleolar associated transcriptional repressor)
- TRIP12 (thyroid hormone receptor interactor 12)
- DPY30 (dpy-30 histone methyltransferase complex regulatory subunit)
- EP300 (E1A binding protein p300)
- ATF7IP (activating transcription factor 7 interacting protein)
- RBBP5 (RB binding protein 5, histone lysine methyltransferase complex subunit)
- BAHD1 (bromo adjacent homology domain containing 1)
- CTCFL (CCCTC-binding factor like)
- H2AC10 (H2A clustered histone 10)
- MORC2 (MORC family CW-type zinc finger 2)
- SIN3A (SIN3 transcription regulator family member A)
- ARID5B (AT-rich interaction domain 5B)
- LOC614881 (histone H2A type 3)
- APOBEC2 (apolipoprotein B mRNA editing enzyme catalytic subunit 2)
- ARB2B (ARB2 cotranscriptional regulator A)
- SMARCB1 (SWI/SNF related, matrix associated, actin dependent regulator of chromatin, subfamily b, member 1)
- BMI1 (BMI1 proto-oncogene, polycomb ring finger)
- USP21 (ubiquitin specific peptidase 21)
- TRMT112 (tRNA methyltransferase activator subunit 11-2)
- SUZ12 (SUZ12 polycomb repressive complex 2 subunit)
- H2AC12 (H2A clustered histone 12)
- ATAD2 (ATPase family AAA domain containing 2)
- SMARCD1 (SWI/SNF related, matrix associated, actin dependent regulator of chromatin, subfamily d, member 1)
- GLYR1 (glyoxylate reductase 1 homolog)
- ZNHIT1 (zinc finger HIT-type containing 1)
- FAM47E (family with sequence similarity 47 member E)
- SUV39H1 (SUV39H1 histone lysine methyltransferase)
- STPG4 (sperm-tail PG-rich repeat containing 4)
- RB1 (RB transcriptional corepressor 1)
- EED (embryonic ectoderm development)
- LRIF1 (ligand dependent nuclear receptor interacting factor 1)
- PCID2 (PCI domain containing 2)
- HDAC1 (histone deacetylase 1)
- SPHK2 (sphingosine kinase 2)
- H2AC21 (H2A clustered histone 21)
- SUV39H2 (SUV39H2 histone lysine methyltransferase)
- ATAD2B (ATPase family AAA domain containing 2B)
- MYOCD (myocardin)
- ZNF512 (zinc finger protein 512)
- SDR16C5 (short chain dehydrogenase/reductase family 16C member 5)
- HDAC9 (histone deacetylase 9)
- CENPV (centromere protein V)
- PHF2 (PHD finger protein 2)
- RRP8 (ribosomal RNA processing 8)
- A0A3Q1LMY1
- FKBP6 (FKBP prolyl isomerase family member 6 (inactive))
- LBR (lamin B receptor)
- LOC100300042 (protein FAM47E)
- ATRX (ATRX chromatin remodeler)
- TDRD9 (tudor domain containing 9)
- LMNB2 (lamin B2)
- UHRF2 (ubiquitin like with PHD and ring finger domains 2)
- LOC521092 (E3 ubiquitin-protein ligase RLIM)
- HDAC6 (histone deacetylase 6)
- ALKBH1 (alkB homolog 1, histone H2A dioxygenase)
- TRIM28 (tripartite motif containing 28)
- DCAF13 (DDB1 and CUL4 associated factor 13)
- SAMD7 (sterile alpha motif domain containing 7)
- SMCHD1 (structural maintenance of chromosomes flexible hinge domain containing 1)
- H2AC6 (H2A clustered histone 6)
- ASH2L (ASH2 like, histone lysine methyltransferase complex subunit)
- LMNA (lamin A/C)
- RBM15B (RNA binding motif protein 15B)
- KAT7 (lysine acetyltransferase 7)
- METTL3 (methyltransferase 3, N6-adenosine-methyltransferase complex catalytic subunit)
- SIRT1 (sirtuin 1)
- DDX4 (DEAD-box helicase 4)
- SMARCA4 (SWI/SNF related, matrix associated, actin dependent regulator of chromatin, subfamily a, member 4)
- PPHLN1 (periphilin 1)
- HELLS (helicase, lymphoid specific)
- ZNF445 (zinc finger protein 445)
- LHX2 (LIM homeobox 2)
- DNMT3L (DNA methyltransferase 3 like)
- G3N223
- BAP1 (BRCA1 associated deubiquitinase 1)
- RBM15 (RNA binding motif protein 15)
- PPM1D (protein phosphatase, Mg2+/Mn2+ dependent 1D)
- CHEK1 (checkpoint kinase 1)
- H2AJ (H2A.J histone)
- H2AZ2 (H2A.Z variant histone 2)
- HMGA2 (high mobility group AT-hook 2)
- RBM14 (RNA binding motif protein 14)
- A0A3Q1LTV2
- RIF1 (replication timing regulatory factor 1)
- ARB2A (ARB2 cotranscriptional regulator A)
- H2AZ1 (H2A.Z variant histone 1)
- ZNFX1 (zinc finger NFX1-type containing 1)
- TASOR2 (transcription activation suppressor family member 2)
- ALKBH4 (alkB homolog 4, lysine demethylase)
- HAT1 (histone acetyltransferase 1)
- BEND3 (BEN domain containing 3)
- HDAC2 (histone deacetylase 2)
- WBP2 (WW domain binding protein 2)
- PCGF5 (polycomb group ring finger 5)
- H1-2 (H1.2 linker histone, cluster member)
- TASOR (transcription activation suppressor)
- TNRC18 (trinucleotide repeat containing 18)
- APEX1 (apurinic/apyrimidinic endodeoxyribonuclease 1)
- PHF1 (PHD finger protein 1)
- SPTY2D1 (SPT2 chromatin protein domain containing 1)
- DNMT3A (DNA methyltransferase 3 alpha)
- CBX3 (chromobox 3)
- HDAC8 (histone deacetylase 8)
- DAXX (death domain associated protein)
- DNMT1 (DNA methyltransferase 1)
- OGG1 (8-oxoguanine DNA glycosylase)
- AICDA (activation induced cytidine deaminase)
- SMARCA5 (SWI/SNF related, matrix associated, actin dependent regulator of chromatin, subfamily a, member 5)
